Gene list: Gata2 Deficiency
Species: Homo sapiens
Database: Harmonizome dataset DisGeNET Gene-Disease Associations
Link: https://www.disgenet.org/browser/0/1/0/C3280030
Set type: disease
Association: gene-disease associations curated from genetic association studies
Measurement: genetic association by data aggregation from genome-wide association and other genetic association studies

Genes (8):
- ASXL1 (ASXL transcriptional regulator 1)
- CCR7 (C-C motif chemokine receptor 7)
- CXCR4 (C-X-C motif chemokine receptor 4)
- GATA2 (GATA binding protein 2)
- IFNG (interferon gamma)
- MECOM (MDS1 and EVI1 complex locus)
- MYH11 (myosin heavy chain 11)
- TNFRSF11B (TNF receptor superfamily member 11b)
